Organism: Homo sapiens
Source: Enrichr library Rare Diseases AutoRIF Gene Lists
Set type: genes associated with a disease
Resource: https://amp.pharm.mssm.edu/geneshot/

Genes (38):
- SSB (small RNA binding exonuclease protection factor La)
- CLU (clusterin)
- PALM (paralemmin)
- SELL (selectin L)
- SRI (sorcin)
- C2 (complement C2)
- MBP (myelin basic protein)
- CPZ (carboxypeptidase Z)
- CAVIN4 (caveolae associated protein 4)
- PIP (prolactin induced protein)
- DDT (D-dopachrome tautomerase)
- GIP (gastric inhibitory polypeptide)
- NSF (N-ethylmaleimide sensitive factor, vesicle fusing ATPase)
- FRY (FRY microtubule binding protein)
- PAM (peptidylglycine alpha-amidating monooxygenase)
- UBC (ubiquitin C)
- C3 (complement C3)
- TPR (translocated promoter region, nuclear basket protein)
- LEPR (leptin receptor)
- IDE (insulin degrading enzyme)
- C4B (complement C4B (Chido/Rodgers blood group))
- STH (saitohin)
- CHAD (chondroadherin)
- TF (transferrin)
- CD4 (CD4 molecule)
- CD22 (CD22 molecule)
- STS (steroid sulfatase)
- MPG (N-methylpurine DNA glycosylase)
- GART (phosphoribosylglycinamide formyltransferase, phosphoribosylglycinamide synthetase, phosphoribosylaminoimidazole synthetase)
- RPSA (ribosomal protein SA)
- BORA (BORA aurora kinase A activator)
- SHH (sonic hedgehog signaling molecule)
- KRT10 (keratin 10)
- ARC (activity regulated cytoskeleton associated protein)
- ABO (ABO, alpha 1-3-N-acetylgalactosaminyltransferase and alpha 1-3-galactosyltransferase)
- FLII (FLII actin remodeling protein)
- ITCH (itchy E3 ubiquitin protein ligase)
- MARS1 (methionyl-tRNA synthetase 1)

Gene list: Yaws
